Gene set: EYE DISEASE
Species: Homo sapiens
Database: Enrichr library Jensen DISEASES Experimental 2025
Set type: genes associated with a disease
Resource: http://diseases.jensenlab.org/

Genes (1112):
AADACL4, ABCA1, ABCA7, ABHD16A, ABHD2, ABI3, ABI3BP, ABITRAM, ABLIM2, ABLIM3, ABRA, ACAD10, ACOXL, ACTC1, ACTG1, ACTL7A, ACTL7B, ADAM15, ADAMTS13, ADAMTS15, ADAMTS18, ADAMTS19, ADAMTS6, ADAMTS8, ADAMTS9,
ADAMTSL2, ADGRB2, ADGRL3, AFAP1, AFAP1L1, AGBL2, AGBL3, AGER, AGO3, AGPAT1, AGXT, AHCYL1, AIF1, AK1, AKAP1, ALCAM, ALDH1A2, ALDH2, ALDH9A1, ALG2, ALX3, ANAPC1, ANGPT1, ANGPT2, ANGPTL2,
ANGPTL8, ANKH, ANKRD50, ANKRD54, ANKRD55, ANTXR1, ANXA11, AP2A2, APBB2, APOC1, APOC2, APOC4, APOE, APOM, APP, AQP9, AREL1, ARHGAP1, ARHGAP20, ARHGAP21, ARHGAP45, ARHGEF12, ARHGEF16, ARHGEF3, ARID3A,
ARL16, ARMS2, ARVCF, ASPM, ATF6B, ATF7IP2, ATG13, ATG16L1, ATN1, ATP6V1G2, ATXN2, AZU1, B3GAT1, B3GLCT, BABAM2, BAG6, BAHCC1, BAIAP2L2, BANF1, BBS9, BCAM, BCAR1, BCAR3, BCAS3, BCL2L13,
BICC1, BID, BLOC1S1, BMP2, BMPER, BNC2, BNIP1, BRAP, BRD3OS, BTBD16, BUB1, C10orf105, C10orf53, C11orf68, C12orf57, C14orf39, C1orf105, C1orf141, C1orf53, C1QTNF9B, C2, C3, C4A, C4B, C5orf15,
C6orf15, C6orf47, C9, CA5A, CABLES2, CACFD1, CACNA1A, CACNA2D2, CADM2, CALD1, CAMK1D, CAMKMT, CAPRIN2, CAPS, CAPZA1, CAPZA2, CARD18, CASP6, CASP7, CAST, CASTOR1, CATSPER1, CATSPERD, CAV1, CAV2,
CCDC117, CCDC137, CCDC3, CCDC71L, CCDC85B, CCDC91, CCHCR1, CCND1, CCR9, CD151, CD34, CD4, CD46, CD63, CDC27, CDC37, CDC42BPA, CDC7, CDCA3, CDCA8, CDH11, CDH23, CDH4, CDK10, CDKN1A,
CDKN2A, CDKN2B, CELF2, CEND1, CEP97, CETN1, CETP, CFAP300, CFB, CFD, CFDP1, CFH, CFHR1, CFHR2, CFHR3, CFHR4, CFHR5, CFI, CFL1, CHAT, CHEK2, CHIC2, CHID1, CHMP7, CHST1,
CHSY3, CKAP5, CKS1B, CLIC1, CLIC5, CLPTM1, CLPTM1L, CLUL1, CMSS1, CNN2, CNOT10, CNTF, COBLL1, COL10A1, COL11A1, COL15A1, COL16A1, COL22A1, COL24A1, COL4A1, COL4A2, COL4A3, COL4A4, COL5A2, COL8A1,
COL8A2, COLEC12, COMT, CORO1C, CPN1, CPS1, CR1L, CRACR2B, CREB5, CREBRF, CRHR1, CROCC2, CRTC3, CSNK2B, CST6, CTNNAL1, CTNND1, CTRB1, CTRB2, CTSA, CTSW, CTTNBP2, CWC27, CYB561D2, CYP21A2,
CYP26A1, CYP26C1, CYP4A22, DAB2, DAPP1, DBH, DCLRE1A, DCST1, DCST2, DDAH2, DDB2, DDHD1, DDR1, DDR2, DDX39B, DENND1B, DGKD, DGKG, DHRS3, DLEU7, DMBT1, DMPK, DMRTA1, DMWD, DNAJB14,
DNAJC14, DNALI1, DNM3, DNMBP, DOCK6, DPM2, DPM3, DPP9, DPYSL3, DRAP1, DUS3L, DXO, DYNLT1, DYSF, EFCAB11, EFCAB13, EFEMP1, EFEMP2, EFNA1, EFNA3, EFNA4, EGFL8, EGLN3, EHBP1L1, EHMT2,
EIF1AD, EIF3L, ELANE, ELP1, EMCN, EMID1, EMP2, ENDOG, ENG, ENO2, ENO4, ENOSF1, ENPP6, EPDR1, EPHA10, ERAP1, ERAP2, ERC1, ERG, ETS1, ETV1, ETV5, EWSR1, EXOC2, EXOC6,
EYA2, F13B, F2, FAAP100, FAM117A, FAM135B, FAM13A, FAM163B, FAM53B, FAM89B, FANCA, FANCI, FAT3, FAT4, FBXL17, FBXO32, FBXO46, FCF1, FDX1, FDX2, FEM1A, FER, FERMT2, FGD6, FGF19,
FGF4, FHL3, FIBP, FICD, FILIP1L, FKBPL, FLAD1, FLI1, FLNB, FLOT1, FLVCR2, FMNL2, FNBP1L, FNBP4, FNDC3B, FOSL1, FOXA3, FOXC1, FOXC2, FOXF1, FOXL1, FOXP4, FRK, FRMD8, FSCN2,
FUT3, FUT5, FUT6, FYB1, FZD4, GABPA, GALR3, GAR1, GARNL3, GAS2L1, GAS7, GATA5, GATD1, GBGT1, GCAT, GDF11, GFER, GFPT1, GIPR, GJD2, GLB1L2, GLIS1, GLIS3, GLP2R, GLRX5,
GLYAT, GMDS, GNAI2, GNAT1, GNB1L, GNB3, GNGT2, GNL2, GNPNAT1, GOLIM4, GOSR2, GPANK1, GPR108, GPR162, GPR88, GPSM3, GPX4, GRIA4, GRIK4, GRIN3B, GRM5, GSR, GSX2, GTF2A1, GTF2E2,
H1-0, H1-8, H2AZ1, HARBI1, HCRTR1, HERC2, HERPUD1, HGS, HHEX, HLA-B, HLA-C, HLA-DQA1, HLA-DQA2, HLA-DQB2, HLA-DRB1, HLA-F, HLA-G, HMGA2, HMGCS2, HORMAD2, HPDL, HSCB, HSD17B7, HSF2, HSPA12A,
HSPA1A, HSPA1B, HSPA1L, HSPH1, HTRA1, HUS1B, HYAL1, HYAL2, HYAL3, ICAM1, ICAM3, ICAM4, ICAM5, IDE, IER3, IFNAR1, IFNAR2, IFRD2, IFT122, IFT20, IFT43, IL10RB, IL12RB2, IL23R, IL34,
INHBA, INPP5B, INTS13, IQGAP1, IRF4, ISCA2, ISCU, ITGA1, ITGA7, ITGB3, ITGB5, ITPR2, JAKMIP2, JAZF1, KALRN, KANK2, KAT7, KBTBD8, KCNK13, KCNK16, KCNK17, KCNK5, KCNK7, KCNK9, KCNT2,
KDM4C, KIF11, KLF5, KLHDC4, KLHL22, KLHL38, KMT2E, KREMEN1, KYAT1, L2HGDH, LAG3, LAMA5, LAMTOR3, LDHD, LDLR, LENEP, LHPP, LHX9, LIF, LIPC, LMO7, LMX1B, LOXL1, LOXL2, LPP,
LPXN, LRIT3, LRMDA, LRP12, LRRC23, LRRC37A2, LRRC8A, LSM2, LSM8, LSMEM2, LST1, LTA, LTB, LTBP1, LTBP2, LTBP3, LTO1, LY6G5B, LY6G5C, LY6G6C, LY6G6D, LY6G6F, LYPLAL1, LZTFL1, MAB21L4,
MADD, MAGI2, MAP3K11, MAP7D1, MCPH1, MCUB, MDC1, MDFI, ME3, MECOM, MED15, MED16, MED22, MEPCE, MET, METTL15, MFF, MGST3, MICAL2, MICAL3, MINAR2, MIPEP, MISP, MLF2, MMP9,
MOV10, MPIG6B, MRPL12, MRPL4, MSI2, MSRB1, MTAP, MTBP, MTCH2, MTERF4, MTFR2, MTHFSD, MTMR11, MTNR1B, MTSS2, MTUS1, MUS81, MUTYH, MVB12B, MYBPC3, MYDGF, MYH13, MYH8, MYL4, MYMK,
MYO16, NAA80, NCOA5, NCR3, NDC1, NDUFA11, NDUFB10, NECTIN2, NEDD4, NELFE, NEU1, NEURL2, NFIA, NFKBIL1, NHLRC2, NIPSNAP3B, NKX2-5, NLRC5, NME8, NOA1, NOC3L, NOL12, NOTCH4, NOX4, NOXO1,
NPAS2, NPC2, NPLOC4, NPRL2, NPW, NR1H3, NR2C1, NR2E3, NR5A2, NRP2, NRTN, NSMCE4A, NT5C1B, NT5DC1, NTHL1, NUDT7, NUP160, NXPE3, NYAP1, OAS1, OAS2, OAS3, OBP2B, OCA2, OGDHL,
OLFM3, OR10P1, OR4A47, OR4C11, OR4C15, OR4C16, OR4C3, OR4C5, OR4C6, OR4P4, OR4S1, OR4S2, OR5B21, ORC5, ORMDL2, OSM, OSR1, OTUD7B, OTULIN, OXLD1, OXR1, P3H3, PALM, PARD3B, PARVA,
PBX2, PCIF1, PCLO, PCMTD1, PCNX3, PCSK5, PCSK6, PDE4A, PDE6G, PDE7B, PDGFB, PDGFRA, PDGFRL, PDZK1IP1, PEF1, PELO, PHGDH, PHOSPHO1, PIBF1, PICK1, PIDD1, PIGC, PIK3C2A, PIK3CG, PILRA,
PILRB, PIP5KL1, PKD1, PKHD1, PKN3, PLA2G12A, PLA2G6, PLAC9, PLCE1, PLEKHA1, PLEKHA7, PLEKHS1, PLPPR3, PLTP, PLXND1, PML, PNPLA2, PNPT1, POLDIP2, POLG, POLR1C, POLR2B, POLR2E, POLR2F, POLR2L,
POLR3B, POU2F3, POU3F1, POU5F1, POU6F2, PPM1A, PPM1J, PPP1R12B, PPP1R35, PPP4R3B, PPT2, PRDM16, PRKAG2, PRKCE, PRPF40A, PRR22, PRRC2A, PRRT1, PRSS23, PRTFDC1, PRTG, PRTN3, PSAP, PSMC3, PSORS1C1,
PSORS1C2, PTBP1, PTCD2, PTHLH, PTMS, PTPN1, PTPN11, PURG, PYGO2, QPCTL, QTMAN, R3HCC1, R3HDM4, RAB44, RAD51B, RAD52, RALGPS1, RANBP3, RAPSN, RARB, RASGRP3, RASL10A, RASL11B, RASSF1, RAVER1,
RBAK, RBBP8NL, RBPMS, RCVRN, RDH5, REG4, RELA, RELB, RELN, RERE, REST, RFX4, RHBDD1, RHBDD3, RHEB, RHO, RHOC, RIC8B, RLBP1, RNF151, RNF5, RORA, RPE65, RPH3A, RPL24,
RPL3, RPL31, RPL3L, RPL7A, RPLP2, RPS13, RPS2, RPS21, RRH, RSPH6A, RSPO1, RTL10, RUNX2, SAG, SARDH, SARM1, SARNP, SART1, SART3, SAYSD1, SBNO2, SCARF2, SCFD2, SCN3A, SCYGR1,
SCYL1, SEBOX, SEC61B, SELPLG, SEMA3B, SEMA3C, SEMA3E, SEMA3F, SEPTIN7, SF3A3, SF3B3, SF3B4, SFRP4, SGSM2, SH2B3, SH2D3A, SHC1, SHTN1, SIPA1, SIX1, SIX2, SIX3, SIX4, SIX5, SIX6,
SKP1, SLC12A3, SLC12A5, SLC16A8, SLC18A3, SLC25A10, SLC25A16, SLC25A22, SLC25A45, SLC2A12, SLC2A6, SLC30A10, SLC35B1, SLC38A11, SLC38A3, SLC39A13, SLC40A1, SLC44A4, SLC45A1, SLC46A1, SLC50A1, SLC6A15, SLC6A17, SLC6A18, SLC6A20,
SLC6A3, SLC7A5, SLMAP, SMAD6, SMARCA4, SMG6, SMIM18, SNED1, SNIP1, SNRPD2, SNTB1, SNX32, SORCS2, SOS2, SOX10, SPATA13, SPATA25, SPATA2L, SPATA33, SPC24, SPDYE3, SPEF2, SPI1, SPINK1, SPINK2,
SPIRE2, SPOCD1, SPOUT1, SPSB2, SPTBN1, SPTSSA, SRBD1, SRPK2, SRR, SRSF3, ST18, ST6GALNAC4, ST6GALNAC6, ST7L, STARD3NL, STIL, STK38, STKLD1, STOML1, STOX2, STRIP1, STT3B, SUPT3H, SURF1, SURF2,
SURF4, SURF6, SYMPK, SYN3, SYNDIG1L, SYNE3, SYNGR3, SYT13, SYT2, SYTL3, TAC4, TACC2, TAF4, TAFA3, TAL1, TASOR, TBC1D10A, TBC1D13, TBC1D21, TBC1D8, TBL3, TBPL1, TBX1, TBX2, TCF12,
TCF19, TCF7, TCF7L2, TDP1, TEAD1, TEKT2, TERT, TES, TESK2, TET1, TEX15, TFAM, TFAP2B, TFAP2D, TFEC, TFG, TGFB3, TGFBR1, TGFBR3, THADA, THRAP3, THSD4, THSD7A, THUMPD2, TIGD2,
TIMP3, TIPE1, TLCD5, TLE3, TM4SF20, TMCC1, TMCO1, TMEM115, TMEM119, TMEM135, TMEM178A, TMEM181, TMEM212, TMEM245, TMEM254, TMEM259, TMEM97, TNF, TNFAIP1, TNFRSF10A, TNFRSF10D, TNFSF14, TNR, TNS1, TNXB,
TOE1, TOMM40, TOP2B, TP53I11, TPI1, TRAPPC11, TRAPPC3, TRIB2, TRIL, TRIM49B, TRIM64C, TRIM71, TRIM77, TRIOBP, TRIP10, TRPM3, TSBP1, TSC2, TSC22D2, TSC22D4, TSGA10IP, TSHR, TSPAN10, TSPAN11, TSPAN18,
TSPAN4, TSR1, TTC28, TTLL5, TUBB, TULP4, TUSC2, TXNRD2, TYK2, TYMS, TYR, UAP1, UBL4B, UBXN8, UCHL3, UCK2, UMPS, USP40, USP5, UTP11, VAC14, VARS1, VAV1, VAV2, VCAM1,
VCPKMT, VDAC1, VEZT, VIPR2, VMA12, VMAC, VPS13D, VPS41, VPS45, VPS9D1, VSIR, VSTM2A, VTN, VWA7, WDR18, WDR72, WDR75, WHR1, WNK1, WNT2B, WNT3, WNT9B, WRN, XBP1, YAP1,
ZBTB11, ZBTB12, ZBTB34, ZBTB43, ZBTB44, ZBTB7B, ZCWPW1, ZDHHC12, ZEB2, ZER1, ZFP1, ZFP36L2, ZFP57, ZFP91, ZFPM2, ZGLP1, ZMYND10, ZMYND8, ZNF212, ZNF276, ZNF280D, ZNF282, ZNF335, ZNF366, ZNF398,
ZNF408, ZNF516, ZNF598, ZNF638, ZNF652, ZNF697, ZNF74, ZNF774, ZNF783, ZNRD2, ZNRF1, ZSWIM5
